endochitinase activity
Mus musculus, Gene Ontology annotations

Catalysis of the hydrolysis of nonterminal (1->4)-beta linkages of N-acetyl-D-glucosamine (GlcNAc) polymers of chitin and chitodextrins. Typically, endochitinases cleave randomly within the chitin chain.

Identifier: GO:0008843
Synonyms: 1,4-beta-poly-N-acetylglucosaminidase; chitinase; chitodextrinase; poly-beta-glucosaminidase
Parent terms: is a chitinase activity
Aspect: molecular function
Evidence codes: IEA electronic annotation; ISO sequence orthology

Genes annotated directly (2):
- Chia1 (chitinase, acidic 1): enables, IEA
- Chit1 (chitinase 1): enables, IEA; ISO
